Organism: Homo sapiens
Source: Harmonizome dataset DisGeNET Gene-Disease Associations
Set type: disease
Association: gene-disease associations curated from genetic association studies
Measurement: genetic association by data aggregation from genome-wide association and other genetic association studies

Genes (79):
ACE, ACTB, ALDH7A1, ALOX12, ALOX15, ALPP, ANO5, APRT, ASRGL1, ATRNL1, BEST1, BMP6, CAPN3, CCL2, CCL27, CD4, CLCN1, CPED1, CREB1, CTLA4, DAG1, DECR1, DMD, DTNA, DYSF,
ELP1, FAM168B, FKRP, FN1, FST, GAA, GH1, GK, HLA-DMB, HSPB1, HSPB2, HSPB3, LARGE1, LDB3, LMNA, MB, MFAP1, MGAM, MLH1, MMEL1, MMP9, MSH2, MSTN, MYF6, NAT10,
NOS1, PDLIM3, PLXNB1, POSTN, PRL, PTH, RGN, RSPO3, SALL1, SELENOP, SGCA, SGCB, SGCG, SHBG, SHOX, SI, SLPI, TAFAZZIN, TGFB1, TIMP1, TIMP2, TNF, TPPP3, TRIM32, TTN,
UHMK1, UTRN, VIPR1, WNT16

Gene set: Becker Muscular Dystrophy
OMIM mapping confirmed by DO. [SN]. (Human Disease Ontology, DOID_9883)
Link: https://www.disgenet.org/browser/0/1/0/C0917713
